Dementia vascular
Homo sapiens, miEAA, MNDR precursor

microRNAs (14):
hsa-mir-93 hsa-mir-29a hsa-mir-31 hsa-mir-223 hsa-mir-145 hsa-mir-26b hsa-mir-146a hsa-mir-130b hsa-mir-142 hsa-mir-10b hsa-mir-195 hsa-mir-143 hsa-mir-181c hsa-mir-185
